# TG(18:3(6Z,9Z,12Z)/20:4(5Z,8Z,11Z,14Z)/22:5(7Z,10Z,13Z,16Z,19Z))

Organism: Homo sapiens
Source: Harmonizome dataset HMDB Metabolites of Enzymes
Set type: metabolite
Association: protein-metabolite associations by manual literature curation
Measurement: association by literature curation

Genes (34):
MTTP, MGLL, CPT1A, PLB1, CETP, APOC3, PNLIPRP2, PNPLA4, DGAT1, APOB, CES1, CD36, LIPC, APOE, LIPF, CPT2, MOGAT2, LIPE, PNPLA3, LPL, LIPG, MOGAT1, APOA4, SLC27A1, CPT1B,
MOGAT3, CEL, APOA1, PNLIP, P4HB, PNLIPRP1, DGAT2, APOA5, LIPA

Link: http://www.hmdb.ca/metabolites/HMDB53122
